Organism: Canis lupus familiaris
Source: Gene Ontology annotations
Aspect: molecular function
Evidence codes: IEA electronic annotation

Genes annotated directly (2):
- DNMT3A: enables, IEA
- KMT2A: enables, IEA

GO term: protein-cysteine methyltransferase activity
Catalysis of the reaction: L-cysteinyl-[protein] + S-adenosyl-L-methionine = H+ + S-adenosyl-L-homocysteine + S-methyl-L-cysteinyl-[protein].
Identifier: GO:0106363
Synonyms: protein cysteine methylase activity; protein cysteine methyltransferase activity
Parent terms: is a S-methyltransferase activity; is a protein methyltransferase activity; is a S-adenosylmethionine-dependent methyltransferase activity
